# glomus tumor

Organism: Mus musculus
Source: Alliance of Genome Resources disease annotations
Evidence codes: IEA electronic annotation

A hemangiopericytic tumor that is a mesenchymal neoplasm composed of cells that closely resemble the modified smooth muscle cells of the normal glomus body.

Associated genes (1):
- Glmn (glomulin, FKBP associated protein): implicated via orthology, IEA based on GLMN (Hsa)

Identifier: DOID:2431
Synonyms: Glomangioma; Glomangiomas; glomus neoplasm; Glomus Tumors; glomus tumour
Parent terms: is a hemangiopericytic tumor; is a Vascular Tissue Neoplasms
Child terms with annotated genes: glomangioma (1)
